HEATR4 (Homo sapiens): relations recorded in curated interaction databases

HEATR4 interacts with EGFR (BioGRID) [PMID 28065597]; ESR2 (IntAct) [PMID 21182203]; HSPA9 (IntAct/BioGRID) [PMID 30021884].